Organism: Homo sapiens
Source: MSigDB 2026.2.Hs, GO biological process

Members (34):
ABCC8, ASCL2, ATOH1, CERS2, CNTF, CNTFR, DAAM2, DICER1, DRD3, DUSP10, F2, GDPD2, HES1, HES5, IDH2, LDLR, MBD1, MIR146A, MIR181B1, MIR181C, NEGR1, NF1, NOG, NOTCH1, NR1D1,
PITX3, RNF10, SIRT2, SKI, SOX10, SOX11, TMEM98, TREM2, TSPO

Gene set: GOBP_NEGATIVE_REGULATION_OF_GLIOGENESIS
negative regulation of gliogenesis
Exact source: GO:0014014
